Kinase: ERBB4 (erb-b2 receptor tyrosine kinase 4)
Species: Homo sapiens
Database: KEA3, BioGRID 2021 library
Content: binding partners from BioGRID

Interacting proteins (168):
ABL1, ABL2, ALDOA, ANKS1A, ANKS1B, BCAR3, BLK, BYSL, CBL, CD44, CDC25C, CFL1, CIT, CRK, DLG1, DLG2, DLG3, DLG4, DUSP10, DUSP14, DUSP16, DUSP18, DUSP19, DUSP21, DUSP6,
EDA, EGFR, ERBB2, ERBB3, ERBB4, EREG, ERG28, ESR1, FAM241B, FES, FGR, FKBP1A, FYN, GABARAPL2, GRAP2, GRB10, GRB2, GRB7, GRM2, HCK, HDAC6, HSH2D, HSP90AA1, HSPE1, ILKAP,
INPPL1, IRF2BP2, ITCH, ITK, KALRN, LCK, LCP2, LRIG1, LRIG3, LRRC7, LYN, MAGI2, MATK, MDM2, MTMR2, MTMR6, MTMR9, MUC1, MUC4, NCK1, NCK2, NCOR1, NEDD4, NRG1, NRG2,
NTRK2, NUDCD1, PIAS3, PIAS4, PIK3R1, PIK3R2, PIK3R3, PIN4, PLCG1, PLCG2, PPM1A, PPM1B, PPM1F, PRDX5, PRRG4, PTK6, PTPDC1, PTPN11, PTPN12, PTPN20, PTPN21, PTPN6, PTPN7, PTPRH, PTPRR,
PTPRT, RASA1, RNF41, RTN4, S100A11, SELENOK, SH2B1, SH2B2, SH2B3, SH2D1A, SH2D1B, SH2D2A, SH2D3C, SH3BP2, SHB, SHC1, SHC2, SHC3, SHC4, SHD, SLA, SLA2, SMIM20, SNAP91, SNTB2,
SOCS1, SOCS2, SOCS3, SOCS5, SOCS6, SRC, STAP1, STAT5A, STYX, SYK, SYNM, TAB1, TAB2, TEC, TFAP2A, TFAP2C, TMA7, TMEM134, TMEM14A, TMEM230, TNS1, TNS2, TNS3, TNS4, TP53,
TRIM28, TRIM66, TRO, TVP23B, TXK, TXN, USP8, VANGL1, VAV1, VAV2, VAV3, WWOX, WWP1, XPO1, YAP1, YES1, ZAP70, ZNF532
